Organism: Caenorhabditis elegans
Source: WormEnrichr library GO Biological Process GeneRIF
Set type: genes linked to the term through PubMed papers that mention both

Genes (18):
- daf-2 (Insulin-like receptor subunit beta;Protein kinase domain-containing protein;receptor protein-tyrosine kinase)
- ced-4 (Cell death protein 4)
- asm-3 (Putative sphingomyelin phosphodiesterase asm-3;Sphingomyelin phosphodiesterase)
- ced-9 (Apoptosis regulator ced-9)
- age-1 (Phosphatidylinositol 3-kinase age-1)
- dsh-2 (DiSHevelled related)
- blmp-1 (B lymphocyte-induced maturation protein 1 homolog)
- ilys-3 (Invertebrate-type lysozyme 3)
- ins-18 (INSulin related)
- mig-5 (Segment polarity protein dishevelled homolog mig-5)
- catp-6 (Cation-transporting ATPase 13A3;Cation-transporting P-type ATPase N-terminal domain-containing protein;putative cation-transporting ATPase catp-6)
- dre-1 (F-box domain-containing protein;F-box protein dre-1)
- egl-1 (Programmed cell death activator egl-1)
- lin-28 (Protein lin-28)
- rsks-1 (Ribosomal protein S6 kinase beta)
- ced-3 (Cell death protein 3 subunit p17)
- sma-6 (Serine/threonine-protein kinase receptor sma-6)
- sma-10 (Leucine-rich repeats and immunoglobulin-like domains protein sma-10)

Set: positive regulation of cell growth (GO:0030307)
